HYDROQUINONE
Homo sapiens, DGIdb

Targets (17):
- BCL2 (BCL2 apoptosis regulator): NCI
- CD40 (CD40 molecule): NCI
- CXCL8 (C-X-C motif chemokine ligand 8): DTC, NCI
- CYP19A1 (cytochrome P450 family 19 subfamily A member 1): NCI
- EHMT2 (euchromatic histone lysine methyltransferase 2): DTC
- GSTP1 (glutathione S-transferase pi 1): NCI
- HIF1A (hypoxia inducible factor 1 subunit alpha): DTC
- HPGD (15-hydroxyprostaglandin dehydrogenase): DTC
- HSD17B10 (hydroxysteroid 17-beta dehydrogenase 10): DTC
- IL1B (interleukin 1 beta): NCI
- NFE2L2 (NFE2 like bZIP transcription factor 2): DTC
- NFKB1 (nuclear factor kappa B subunit 1): DTC
- NQO1 (NAD(P)H quinone dehydrogenase 1): NCI
- RORC (RAR related orphan receptor C): DTC
- THPO (thrombopoietin): DTC
- TOP2A (DNA topoisomerase II alpha): NCI
- TYR (tyrosinase): TTD
